Organism: Homo sapiens
Source: Harmonizome dataset HPO Gene-Disease Associations
Set type: phenotype
Association: gene-phenotype associations by mapping disease genes to disease phenotypes
Measurement: association by data aggregation

Genes (152):
SCN4A, EZH2, C12orf57, TNNT3, CCDC8, KIT, SLCO5A1, KCNAB2, DOK7, BCOR, PUS1, LTBP4, FBN1, ZC4H2, ADAMTSL2, CLIP2, GNE, IGF1R, NSD1, CHRNG, SMC1A, TRPS1, AP3B1, ACTB, PRDM16,
WNT5A, SHANK3, DYNC2I2, KRAS, COL2A1, CHST14, COL11A2, AVP, CHRNA1, LIMK1, TBC1D24, CHRND, ADSL, BAZ1B, ARID1B, HES7, PIEZO2, FGD1, SKI, SEC23A, COX7B, DYNC2I1, PIGN, CD96, KCNJ8,
HDAC8, NOTCH2, GTF2I, NLRP1, BMP2, SMC3, YARS2, DLL3, CHST3, CDC6, B3GLCT, SKIC3, MOCS1, ELN, GNPTAB, ABCC8, FGFR1, CRTAP, SULF1, TMEM70, RFC2, INS, XYLT1, CASK, MED12,
MPC1, IFT80, SLC26A2, CNTN4, METTL23, SLC2A10, MOCS2, IRX5, ATP7A, SC5D, PDHA1, MYH3, PTEN, HSPG2, PLOD3, MESP2, ACTG1, ARX, CLCF1, MEIS2, RNF135, CAMTA1, OCLN, CUL7, PTH1R,
OBSL1, TBL2, GPC6, HSD17B4, ABCC9, PIGT, PUF60, GCK, RAPSN, ERCC6, ATP6V0A2, BMP1, SNAI2, INPPL1, FGF3, NRAS, DHCR7, BRAF, KCNJ11, ANTXR1, CRBN, WDR35, KAT6B, MAP2K1, COL11A1,
MAP2K2, SMARCA2, TBCE, EXT1, KMT2A, FGFR2, ROR2, OCRL, DYNC2H1, TNNI2, KIF7, LFNG, TPM2, NBAS, UBA1, GABRD, ANKRD11, CHL1, TRIP11, B3GALT6, CRLF1, RAD21, KIF11, BUB1B, SATB2,
GTF2IRD1, NIPBL

Gene list: long philtrum
Distance between nasal base and midline upper lip vermilion border more than 2 SD above the mean. Alternatively, an apparently increased distance between nasal base and midline upper lip vermilion border. (Human Phenotype Ontology, HP_0000343)
Link: http://compbio.charite.de/hpoweb/showterm?id=HP:0000343
